Organism: Drosophila melanogaster
Source: Alliance of Genome Resources disease annotations
Evidence codes: IEA electronic annotation

Associated genes (1):
- CG15923 (uncharacterized protein): implicated via orthology, IEA based on tmem67 (Dre)

Further genes annotated to more specific terms (3):
CG4820, N, Vang

Disease: meningocele
A spina bifida that is characterized by herniation of the meninges between the vertebrae.
Identifier: DOID:1088
Synonyms: Acquired Meningocele; acquired meningoceles; herniation of meninges; Meningeal Herniation; meningeal herniations; Meninges Herniation
Parent terms: is a spina bifida; is a enterocele
Child terms with annotated genes: caudal regression syndrome (2); lateral meningocele syndrome (1)
